Organism: Rattus norvegicus
Source: Gene Ontology annotations
Aspect: biological process
Evidence codes: ISO sequence orthology

Genes annotated directly (1):
- Galk1 (galactokinase 1): acts upstream of or within, ISO

GO term: galactitol metabolic process
The chemical reactions and pathways involving galactitol, the hexitol derived by the reduction of the aldehyde group of either D- or L-galactose.
Identifier: GO:0019402
Synonyms: galactitol metabolism
Parent terms: is a hexitol metabolic process
